Gene list: PMC1855985__F1
Species: Homo sapiens
Database: Harmonizome dataset PFOCR Pathway Figure Associations 2024
Description: Mutational Analysis of EGFR and Related Signaling Pathway Genes in Lung Adenocarcinomas Identifies a Novel Somatic Kinase Domain Mutation in FGFR4 (Pathway Figure Optical Character Recognition, )
Study: PMC1855985
Link: https://pfocr.wikipathways.org/figures/PMC1855985__F1.html
Set type: pathway
Association: protein-pathway associations extracted from figures in published literature
Measurement: association by literature curation

Genes (21):
AKT1, AKT2, ARAF, BRAF, EGFR, ERBB3, ERBB4, FGFR2, FGFR3, FGFR4, HRAS, KRAS, MAP2K4, MAPK11, MAPK12, MAPK13, MAPK3, MAPK6, MAPK7, RPS6KB1, RPS6KB2
